# combined oxidative phosphorylation defect type 9

Organism: Homo sapiens
Source: GenCC gene-disease validity submissions

Genes (1):
- MRPL3 (mitochondrial ribosomal protein L3): limited (autosomal recessive, Ambry Genetics); strong (autosomal recessive, Labcorp Genetics (formerly Invitae)) PMID:2137204 PMID:21786366; strong (autosomal recessive, PanelApp Australia) PMID:21786366 PMID:27815843; supportive (autosomal recessive, Orphanet) PMID:21786366

Identifier: MONDO:0013811
